Gene list: Treacher-Collins syndrome ORPHA:861
Species: Homo sapiens
Database: Enrichr library Orphanet Augmented 2021
Set type: genes associated with a disease
Resource: http://www.orphadata.org/

Genes (103):
ILF2, RPS18, NLE1, RPL8, RPS3, EIF4A3, MRTO4, NIFK, GTPBP4, RFC2, POLR3K, RPS2, DDX39A, GART, NAT10, ORC1, RAN, RPL12, NPM3, DDX55, DDX56, RPS5, RRP1, LYAR, NOP16,
KIF22, POLR1D, NR2C2AP, SNRPA1, DAP3, CDCA4, IMPDH2, SNRPB, NUP37, RFWD3, DTYMK, NOP2, PPAN, NOB1, RNPS1, MRPL11, C19orf48P, FBL, BTF3, NOP58, CDT1, KARS1, GPATCH4, RPL4, PPIH,
PPM1G, NOP14, PA2G4, MIS18A, UTP4, CNOT9, RIOK1, NOP56, RAE1, PRPF4, HAUS8, TIMCC, POLR1B, UTP14A, POLR1C, RACK1, SNRPA, SNRPD1, RCC1, NOL11, IMP4, DDX27, SNRPF, SNRPC, PNO1,
SAAL1, DKC1, TWNK, RNASEH2A, GRWD1, SNRPD2, EIF3D, C1QBP, RPSA, RSL1D1, EIF3H, NIP7, EXOSC2, BRIX1, DBF4, WDR43, SF3A3, RANBP1, EIF3M, NPM1, CENPH, SSBP1, ADSL, NHP2, RPL14,
EFTUD2, ISG20L2, TCOF1
